# midbrain development (GO:0030901)

Organism: Homo sapiens
Source: miEAA, GO Annotations indirect mature

microRNAs (96):
- hsa-let-7a-5p
- hsa-let-7e-5p
- hsa-miR-1-3p
- hsa-miR-122-5p
- hsa-miR-1237-3p
- hsa-miR-1248
- hsa-miR-125b-5p
- hsa-miR-1292-3p
- hsa-miR-1304-3p
- hsa-miR-133b
- hsa-miR-1343-3p
- hsa-miR-137-3p
- hsa-miR-139-5p
- hsa-miR-146a-5p
- hsa-miR-1471
- hsa-miR-147a
- hsa-miR-148a-3p
- hsa-miR-148b-3p
- hsa-miR-149-3p
- hsa-miR-152-3p
- hsa-miR-181a-5p
- hsa-miR-186-5p
- hsa-miR-1913
- hsa-miR-19b-1-5p
- hsa-miR-200b-3p
- hsa-miR-206
- hsa-miR-21-5p
- hsa-miR-216a-5p
- hsa-miR-22-3p
- hsa-miR-223-5p
- hsa-miR-24-3p
- hsa-miR-26b-5p
- hsa-miR-297
- hsa-miR-3121-3p
- hsa-miR-3124-3p
- hsa-miR-3127-3p
- hsa-miR-3163
- hsa-miR-3178
- hsa-miR-3180
- hsa-miR-3180-3p
- hsa-miR-3196
- hsa-miR-324-3p
- hsa-miR-335-5p
- hsa-miR-34a-5p
- hsa-miR-3605-3p
- hsa-miR-3652
- hsa-miR-3662
- hsa-miR-3692-3p
- hsa-miR-383-3p
- hsa-miR-4284
- hsa-miR-4313
- hsa-miR-4430
- hsa-miR-4446-5p
- hsa-miR-448
- hsa-miR-4486
- hsa-miR-4505
- hsa-miR-4508
- hsa-miR-4676-5p
- hsa-miR-4698
- hsa-miR-4772-3p
- hsa-miR-4781-3p
- hsa-miR-5197-5p
- hsa-miR-539-5p
- hsa-miR-548az-5p
- hsa-miR-548t-5p
- hsa-miR-5571-5p
- hsa-miR-567
- hsa-miR-575
- hsa-miR-5787
- hsa-miR-595
- hsa-miR-647
- hsa-miR-652-3p
- hsa-miR-6722-5p
- hsa-miR-6736-3p
- hsa-miR-6742-3p
- hsa-miR-6756-3p
- hsa-miR-6774-3p
- hsa-miR-6783-3p
- hsa-miR-6787-3p
- hsa-miR-6816-5p
- hsa-miR-6818-5p
- hsa-miR-6826-3p
- hsa-miR-6842-3p
- hsa-miR-6852-5p
- hsa-miR-6867-5p
- hsa-miR-6868-3p
- hsa-miR-6875-3p
- hsa-miR-6882-3p
- hsa-miR-6887-3p
- hsa-miR-6890-3p
- hsa-miR-7-5p
- hsa-miR-7108-3p
- hsa-miR-7977
- hsa-miR-8063
- hsa-miR-939-3p
- hsa-miR-95-5p
